GO term: pentose metabolic process
Species: Escherichia coli K-12
Database: Gene Ontology annotations
Description: The chemical reactions and pathways involving a pentose, any monosaccharide with a chain of five carbon atoms in the molecule.
Identifier: GO:0019321
Synonyms: pentose metabolism
Parent terms: is a monosaccharide metabolic process
Child terms with annotated genes: xylulose metabolic process (1); D-ribose metabolic process (3); pentose catabolic process (14); L-lyxose metabolic process (6); arabinose metabolic process (8); D-xylose metabolic process (5)
Aspect: biological process
Evidence codes: IBA biological aspect of ancestor

Genes annotated directly (1):
- araB (ribulokinase): involved in, IBA

Further genes annotated to more specific terms (21):
- araA (L-arabinose isomerase)
- araC (DNA-binding transcriptional dual regulator AraC)
- araD (L-ribulose-5-phosphate 4-epimerase AraD)
- fucA (L-fuculose-phosphate aldolase)
- fucI (L-fucose isomerase)
- fucK (L-fuculokinase)
- lyxK (L-xylulose kinase)
- rbsD (D-ribose pyranase)
- rbsK (ribokinase)
- rhaA (L-rhamnose isomerase)
- rpe (ribulose-phosphate 3-epimerase)
- rpiA (ribose-5-phosphate isomerase A)
- sgbE (L-ribulose-5-phosphate 4-epimerase SgbE)
- sgbU (putative L-xylulose 5-phosphate 3-epimerase)
- ulaF (L-ribulose-5-phosphate 4-epimerase UlaF)
- xylA (xylose isomerase)
- xylB (xylulokinase)
- xylF (xylose ABC transporter periplasmic binding protein)
- xylG (xylose ABC transporter ATP binding subunit)
- xylH (xylose ABC transporter membrane subunit)
- ygbL (putative 3-oxo-tetronate 4-phosphate decarboxylase YgbL)
